Disease: autosomal dominant intellectual developmental disorder 73
Species: Rattus norvegicus
Database: Rat Genome Database disease ontology annotations
Description: An autosomal dominant intellectual developmental disorder characterized by impaired intellectual development that ranges from mild to severe, speech delay, behavioral abnormalities, and nonspecific dysmorphic facial features that has material basis in heterozygous mutation in the TAF4 gene on chromosome 20q13.
Identifier: DOID:0061046
Synonyms: MRD73; T4ND; TAF4-RELATED DISORDERS; TAF4-related NDD; TAF4-related neurodevelopmental disorder
Parent terms: is a autosomal dominant intellectual developmental disorder
Evidence codes: ISO sequence orthology

Genes annotated directly (2):
- Ddx17 (DEAD-box helicase 17): ISO from ClinVar PMID:25741868
- Taf4 (TATA-box binding protein associated factor 4): ISO from OMIM; ISO from ClinVar PMID:25741868
